Gene list: PMC9067149-MOL2-16-1891-s001.xlsx-3034 up-SYMBOL
Species: Homo sapiens
Database: Enrichr library Rummagene signatures
Study: PMC9067149
Set type: gene sets mined from supplementary tables of open-access papers
Resource: https://rummagene.com/

Labelled up (138):
NEDD4 NAV1 CXCL12 IFFO2 PCDHGC5 ODAPH SHISA9 ABLIM3 DBNDD1 HIVEP3 SMAD9 ID3 SNAI1 PLAU SERTM1 CD274 ME1 DCBLD1 ADARB1 ABL2 VDR EDN1 GFPT2 RASL11B IRF2BP2
PIPOX ALDH1A3 PHLDB1 TLL2 GJA1 KIF3C CXCR4 SLN PLAT PGM2 RNF121 IRX3 HS3ST3A1 GREM1 IL11 EFR3B PXDC1 NT5DC2 DGKI SLC35F2 MSC CMIP LTBP2 CRYGS EFEMP1
KLF7 TBC1D1 SEMA3C TNFAIP6 CAMK1D CCND1 FURIN SKIL ETV6 ALPK2 VAV2 JAG1 LPCAT2 THBS1 C1QL3 ELMOD1 BHLHE40 FSTL3 IGFL3 HBEGF NOX4 PLXND1 DCLK1 CHRNA9 CCDC80
MICAL2 AMIGO2 DENND11 PXK GALR1 FLNC KLF10 CACNG4 ANKRD1 GADD45B IL1RAP TNFRSF19 GPN1 IGFL4 MMP15 FOXD1 RNF217 FBLN5 TNFRSF12A CRYAB LEF1 PMEPA1 RFLNB NTN1 PRRX1
TGFB1 USP31 SERPINE1 TAGLN FLNB ACTBL2 ELK3 HEG1 ECI2 IGFL2 PDCD1LG2 FOXS1 IER5L CDON IGF1R TBX3 LRRN3 ARHGAP31 DAAM1 RAPH1 ELAPOR1 TPH1 FGF2 SLITRK6 ID1
MYOCD ADAMTS15 PBX3 COL1A1 LIF TGFBI BHLHE41 LMCD1 SRPX ANO1 GALNT1 ALKBH8 SMAD7
